Organism: Homo sapiens
Source: Probes & Drugs

Targets (31):
- NFKB1 (nuclear factor kappa B subunit 1): biochemical pActivity 8.15
- MAPT (microtubule associated protein tau): biochemical pActivity 4.95
- BRCA1 (BRCA1 DNA repair associated): biochemical pActivity 4.5
- MTOR (mechanistic target of rapamycin kinase): cellular pActivity 5.03
- APEX1 (apurinic/apyrimidinic endodeoxyribonuclease 1): biochemical pActivity 5.22
- ALOX15 (arachidonate 15-lipoxygenase): biochemical pActivity 4.8
- THRB (thyroid hormone receptor beta): biochemical pActivity 4.88
- RGS12 (regulator of G protein signaling 12): biochemical pActivity 4.5
- RECQL (RecQ like helicase): biochemical pActivity 5.45
- THPO (thrombopoietin): biochemical pActivity 5.4
- CYP2C9 (cytochrome P450 family 2 subfamily C member 9): biochemical pActivity 5.0
- PMP22 (peripheral myelin protein 22): biochemical pActivity 4.42
- PHKA2 (phosphorylase kinase regulatory subunit alpha 2): biochemical pActivity 5.5
- ALDH1A1 (aldehyde dehydrogenase 1 family member A1): biochemical pActivity 4.7
- POLB (DNA polymerase beta): biochemical pActivity 5.9
- BLM (BLM RecQ like helicase): biochemical pActivity 4.55
- USP2 (ubiquitin specific peptidase 2): biochemical pActivity 4.8
- PTPN11 (protein tyrosine phosphatase non-receptor type 11): biochemical pActivity 4.75
- LMNA (lamin A/C): biochemical pActivity 8.35
- HPGD (15-hydroxyprostaglandin dehydrogenase): biochemical pActivity 4.85
- CYP2C19 (cytochrome P450 family 2 subfamily C member 19): biochemical pActivity 4.6
- CASP1 (caspase 1): biochemical pActivity 4.5
- TDP1 (tyrosyl-DNA phosphodiesterase 1): biochemical pActivity 6.3
- HIF1A (hypoxia inducible factor 1 subunit alpha): biochemical pActivity 5.0
- CYP1A2 (cytochrome P450 family 1 subfamily A member 2): biochemical pActivity 4.5
- HSD17B10 (hydroxysteroid 17-beta dehydrogenase 10): biochemical pActivity 5.35
- MEN1 (menin 1): biochemical pActivity 4.55
- GNAI1 (G protein subunit alpha i1): biochemical pActivity 4.5
- PKM (pyruvate kinase M1/2): biochemical pActivity 5.4
- CYP2D6 (cytochrome P450 family 2 subfamily D member 6 (gene/pseudogene)): biochemical pActivity 4.5
- KMT2A (lysine methyltransferase 2A): biochemical pActivity 4.55

Compound: DEPHOSTATIN
